# large ribosomal subunit

Organism: Homo sapiens
Source: Harmonizome dataset COMPARTMENTS Curated Protein Localization Evidence Scores
Set type: cellular component
Association: protein-cellular component associations by integrating evidence from manual literature curation
Measurement: association by literature curation

The larger of the two subunits of a ribosome. Two sites on the ribosomal large subunit are involved in translation, namely the aminoacyl site (A site) and peptidyl site (P site). (Gene Ontology, GO_0015934)

Genes (72):
RPL10L, RPL15, RPL14, MRPL3, RPL36A, MRPL58, RPL41, RPLP0, RPLP1, RPLP2, RPL13A, RPL27A, MTERF4, RPL23A, RPL30, RPL17, RPL10, RPL11, RPL10A, RPL22, RPL23, RPL21, RPL26, RPL27, RPL24,
RPL28, RPL29, MRPL36, RPL39L, RPL19, RPL18, RPL13, RPL32, RPL35, RPL7, RPL3, RPL5, RPL4, RPL6, RPL9, RPL8, RPL37A, NSUN4, MRPL13, MRPL12, RPL7A, UBA52, RPL18A, RPL12, RPL35A,
RPL36, RPL3L, RPL39, MRPL41, RPL34, MRPL27, RPL31, RPL37, RPL38, FXR2, MRPL10, MRPL23, MRPL55, MRPL51, MRPL52, MRPS24, MRPL1, MRPL15, MRPL32, MRPL22, RPL26L1, ZCCHC17
